Tetraodon nigroviridis: curated Gene Ontology annotations
Source: UniProt-GOA
Evidence codes: ISS sequence or structural similarity

1-alkyl-2-acetylglycerophosphocholine esterase complex (cellular component, GO:0008247)
- pafah1b1 (Lissencephaly-1 homolog): part of, ISS

BORC complex (cellular component, GO:0099078)
- borcs8 (BLOC-1-related complex subunit 8): part of, ISS

RISC complex (cellular component, GO:0016442)
- tarbp2 (RISC-loading complex subunit tarbp2): part of, ISS

RISC-loading complex (cellular component, GO:0070578)
- tarbp2: part of, ISS

Ragulator complex (cellular component, GO:0071986)
- lamtor3 (Ragulator complex protein LAMTOR3): part of, ISS

anchoring junction (cellular component, GO:0070161)
- dstyk (Dual serine/threonine and tyrosine protein kinase): located in, ISS

apical plasma membrane (cellular component, GO:0016324)
- dstyk: located in, ISS
- H3D5A8 (H(+)-transporting two-sector ATPase): located in, ISS
- H3CXD7 (H(+)-transporting two-sector ATPase): located in, ISS

basolateral plasma membrane (cellular component, GO:0016323)
- dstyk: located in, ISS

chromosome (cellular component, GO:0005694)
- hdac3 (Histone deacetylase 3): located in, ISS

cytoplasm (cellular component, GO:0005737)
- dstyk: located in, ISS
- hdac3: located in, ISS
- hnmt (Histamine N-methyltransferase): located in, ISS
- rps3a (Small ribosomal subunit protein eS1): located in, ISS
- dusp29 (Dual specificity phosphatase 29): located in, ISS
- Q4S7E9 (GTPase KRas): located in, ISS
- Q4S739 (Eukaryotic translation initiation factor 2 subunit 1): located in, ISS
- dnph1 (5-hydroxymethyl-dUMP N-hydrolase): located in, ISS

cytoskeleton (cellular component, GO:0005856)
- ACTG1 (Beta-actin): located in, ISS

cytosol (cellular component, GO:0005829)
- pter (N-acetyltaurine hydrolase): is active in, ISS

dense body (cellular component, GO:0097433)
- ACTG1: located in, ISS

dense core granule (cellular component, GO:0031045)
- H3D8P6 (Augurin): located in, ISS (part of pancreatic endocrine cell) PMID:17284679

endoplasmic reticulum (cellular component, GO:0005783)
- pomgnt2 (Protein O-linked-mannose beta-1,4-N-acetylglucosaminyltransferase 2): located in, ISS

endoplasmic reticulum membrane (cellular component, GO:0005789)
- pomgnt2: located in, ISS

extracellular region (cellular component, GO:0005576)
- Q4SL94 (Histone H2A): located in, ISS
- H3D8P6: located in, ISS (produced by pancreatic endocrine cell) PMID:17284679

focal adhesion (cellular component, GO:0005925)
- ACTG1: located in, ISS

late endosome membrane (cellular component, GO:0031902)
- lamtor3: located in, ISS

lysosomal membrane (cellular component, GO:0005765)
- borcs8: located in, ISS
- lamtor3: is active in, ISS

membrane (cellular component, GO:0016020)
- rho (Rhodopsin): located in, ISS
- Q4RXA7 (Guanine nucleotide binding protein (G protein), alpha transducing activity polypeptide 1): located in, ISS (part of pinealocyte; part of pineal body)

mitochondrial inner membrane (cellular component, GO:0005743)
- mt-co3 (Cytochrome c oxidase subunit 3): located in, ISS
- mt-co2 (Cytochrome c oxidase subunit 2): located in, ISS
- mt-co1 (Cytochrome c oxidase subunit 1): located in, ISS
- mt-cyb (Cytochrome b): located in, ISS

mitochondrial large ribosomal subunit (cellular component, GO:0005762)
- mrpl33 (Large ribosomal subunit protein bL33m): part of, ISS

mitochondrial matrix (cellular component, GO:0005759)
- cs (Citrate synthase, mitochondrial): located in, ISS
- ngb (Neuroglobin): located in, ISS

mitochondrial outer membrane (cellular component, GO:0005741)
- fundc1 (FUN14 domain-containing protein 1): located in, ISS

mitochondrion (cellular component, GO:0005739)
- mrpl33: located in, ISS

nucleus (cellular component, GO:0005634)
- Q4SM19 (Fork-head domain-containing protein): located in, ISS
- hdac3: located in, ISS
- rps3a: located in, ISS
- dusp29: located in, ISS
- dnph1: located in, ISS

photoreceptor disc membrane (cellular component, GO:0097381)
- rho: located in, ISS

plasma membrane (cellular component, GO:0005886)
- xkr4 (XK-related protein 4): located in, ISS
- scn4ab (Sodium channel protein type 4 subunit alpha B): located in, ISS
- rho: located in, ISS
- dstyk: located in, ISS
- ACTG1: located in, ISS
- xkr6 (XK-related protein 6): located in, ISS
- xkr9 (XK-related protein 9): located in, ISS
- scn4aa (Sodium channel protein type 4 subunit alpha A): located in, ISS
- akap19 (A-kinase anchoring protein 19): located in, ISS
- xkr8 (XK-related protein 8): located in, ISS
- Q4S7E9: located in, ISS

proton-transporting ATP synthase complex (cellular component, GO:0045259)
- mt-atp6 (ATP synthase F(0) complex subunit a): part of, ISS

respiratory chain complex I (cellular component, GO:0045271)
- MT-ND4L (NADH-ubiquinone oxidoreductase chain 4L): part of, ISS

respiratory chain complex IV (cellular component, GO:0045277)
- mt-co3: part of, ISS
- mt-co2: part of, ISS
- mt-co1: part of, ISS

sarcoplasm (cellular component, GO:0016528)
- mb (Myoglobin): located in, ISS

small-subunit processome (cellular component, GO:0032040)
- rps3a: part of, ISS

G protein-coupled opsin signaling pathway (biological process, GO:0016056)
- rho: involved in, ISS

absorption of visible light (biological process, GO:0016038)
- rho: involved in, ISS

autophagy of mitochondrion (biological process, GO:0000422)
- fundc1: involved in, ISS

axon target recognition (biological process, GO:0007412)
- Q4SM19: involved in, ISS

carbohydrate metabolic process (biological process, GO:0005975)
- cs: involved in, ISS

cell migration in diencephalon (biological process, GO:0061381)
- Q4SM19: involved in, ISS

cellular response to amino acid stimulus (biological process, GO:0071230)
- lamtor3: involved in, ISS

cellular response to hypoxia (biological process, GO:0071456)
- ngb: involved in, ISS

circadian regulation of gene expression (biological process, GO:0032922)
- hdac3: involved in, ISS

defense response to Gram-positive bacterium (biological process, GO:0050830)
- Q4SL94: involved in, ISS

deoxyribonucleoside monophosphate catabolic process (biological process, GO:0009159)
- dnph1: involved in, ISS

embryonic organ development (biological process, GO:0048568)
- dstyk: involved in, ISS

engulfment of apoptotic cell (biological process, GO:0043652)
- xkr8: involved in, ISS

floor plate development (biological process, GO:0033504)
- Q4SM19: involved in, ISS

histamine catabolic process (biological process, GO:0001695)
- hnmt: involved in, ISS

hyaluronan biosynthetic process (biological process, GO:0030213)
- Q4RFH7 (Hyaluronan synthase 2): involved in, ISS

hypothalamus cell migration (biological process, GO:0021855)
- Q4SM19: involved in, ISS

inferior colliculus development (biological process, GO:0061379)
- Q4SM19: involved in, ISS

innate immune response (biological process, GO:0045087)
- Q4SL94: involved in, ISS

intracellular protein localization (biological process, GO:0008104)
- lamtor3: involved in, ISS

mRNA stabilization (biological process, GO:0048255)
- H3CPS2 (Glucagon / GIP / secretin / VIP family domain-containing protein): involved in, ISS
- H3BW21 (Glucagon / GIP / secretin / VIP family domain-containing protein): involved in, ISS

mammillary body development (biological process, GO:0021767)
- Q4SM19: involved in, ISS

mammillothalamic axonal tract development (biological process, GO:0061374)
- Q4SM19: involved in, ISS

methylation (biological process, GO:0032259)
- hnmt: involved in, ISS

midbrain development (biological process, GO:0030901)
- Q4SM19: involved in, ISS

negative regulation of neuron apoptotic process (biological process, GO:0043524)
- Q4SM19: involved in, ISS

neuron migration (biological process, GO:0001764)
- pomgnt2: involved in, ISS

nucleoside salvage (biological process, GO:0043174)
- dnph1: involved in, ISS

phosphatidylserine exposure on apoptotic cell surface (biological process, GO:0070782)
- xkr8: involved in, ISS

positive regulation of TOR signaling (biological process, GO:0032008)
- lamtor3: involved in, ISS

positive regulation of TORC1 signaling (biological process, GO:1904263)
- lamtor3: involved in, ISS

positive regulation of cell growth (biological process, GO:0030307)
- dnph1: involved in, ISS

positive regulation of urine volume (biological process, GO:0035810)
- Q4RFH7: involved in, ISS

prolactin secretion (biological process, GO:0070459)
- H3CPS2: involved in, ISS
- H3BW21: involved in, ISS

protein O-linked glycosylation (biological process, GO:0006493)
- pomgnt2: involved in, ISS

protein O-linked glycosylation via mannose (biological process, GO:0035269)
- pomgnt2: involved in, ISS

protein dephosphorylation (biological process, GO:0006470)
- dusp29: involved in, ISS

protein sumoylation (biological process, GO:0016925)
- H3CC13 (Small ubiquitin-related modifier): involved in, ISS

proton motive force-driven ATP synthesis (biological process, GO:0015986)
- mt-atp6: involved in, ISS

proton transmembrane transport (biological process, GO:1902600)
- mt-atp6: involved in, ISS

reelin-mediated signaling pathway (biological process, GO:0038026)
- pafah1b1: involved in, ISS

regulation of appetite (biological process, GO:0032098)
- pter: involved in, ISS

regulation of circadian rhythm (biological process, GO:0042752)
- hdac3: involved in, ISS

removal of superoxide radicals (biological process, GO:0019430)
- mb: involved in, ISS

renal water absorption (biological process, GO:0070295)
- Q4RFH7: involved in, ISS

response to hypoxia (biological process, GO:0001666)
- fundc1: involved in, ISS

response to light stimulus (biological process, GO:0009416)
- Q4RXA7: involved in, ISS (part of pinealocyte; part of pineal body)

ribosomal small subunit biogenesis (biological process, GO:0042274)
- rps3a: involved in, ISS

skeletal muscle satellite cell migration (biological process, GO:1902766)
- Q4RXL7 (Ras homolog family member A): involved in, ISS
- Q4RW89 (Ras homolog family member A): involved in, ISS
- Q4SWJ4 (Ras homolog family member A): involved in, ISS
- Q4RW56 (Ras homolog family member C): involved in, ISS

somitogenesis (biological process, GO:0001756)
- Q4SM19: involved in, ISS

taurine metabolic process (biological process, GO:0019530)
- pter: involved in, ISS

telencephalon cell migration (biological process, GO:0022029)
- Q4SM19: involved in, ISS

transducin-mediated opsin signaling pathway (biological process, GO:0141190)
- rho: involved in, ISS

visual learning (biological process, GO:0008542)
- Q4SM19: involved in, ISS

wound healing, spreading of cells (biological process, GO:0044319)
- Q4RXL7: involved in, ISS
- Q4RW89: involved in, ISS
- Q4SWJ4: involved in, ISS
- Q4RW56: involved in, ISS

11-cis retinal binding (molecular function, GO:0005502)
- rho: enables, ISS

2 iron, 2 sulfur cluster binding (molecular function, GO:0051537)
- ciapin1 (Anamorsin): enables, ISS

5-hydroxymethyl-dUMP N-hydrolase activity (molecular function, GO:0070694)
- dnph1: enables, ISS; enables, ISS (has input 5-hydroxymethyluridine-2'-deoxy-5'-phosphate(2-); has output 2-deoxy-D-ribofuranose 5-phosphate(2-); has output 5-hydroxymethyluracil)

G protein-coupled photoreceptor activity (molecular function, GO:0008020)
- rho: enables, ISS

GDP-dissociation inhibitor activity (molecular function, GO:0005092)
- ngb: enables, ISS

N-acetyltaurine hydrolase activity (molecular function, GO:0141215)
- pter: enables, ISS

NADH dehydrogenase (ubiquinone) activity (molecular function, GO:0008137)
- MT-ND4L: enables, ISS

acetylglucosaminyltransferase activity (molecular function, GO:0008375)
- pomgnt2: enables, ISS

calcium ion binding (molecular function, GO:0005509)
- Q4TC84 (Troponin C, slow skeletal and cardiac muscles): enables, ISS
- Q4S5I9 (Troponin C, slow skeletal and cardiac muscles): enables, ISS

citrate synthase activity (molecular function, GO:0036440)
- cs: enables, ISS

cytochrome-c oxidase activity (molecular function, GO:0004129)
- mt-co3: enables, ISS
- mt-co2: enables, ISS
- mt-co1: enables, ISS

guanyl-nucleotide exchange factor activity (molecular function, GO:0005085)
- lamtor3: contributes to, ISS

histamine N-methyltransferase activity (molecular function, GO:0046539)
- hnmt: enables, ISS

hyaluronan synthase activity (molecular function, GO:0050501)
- Q4RFH7: enables, ISS

identical protein binding (molecular function, GO:0042802)
- cs: enables, ISS

membrane destabilizing activity (molecular function, GO:0140912)
- Q4SL94: enables, ISS

molecular adaptor activity (molecular function, GO:0060090)
- lamtor3: contributes to, ISS

nitrite reductase activity (molecular function, GO:0098809)
- ngb: enables, ISS
- mb: enables, ISS

oxygen binding (molecular function, GO:0019825)
- ngb: enables, ISS

oxygen carrier activity (molecular function, GO:0005344)
- mb: enables, ISS

peroxidase activity (molecular function, GO:0004601)
- mb: enables, ISS

protein heterodimerization activity (molecular function, GO:0046982)
- pafah1b1: enables, ISS

protein lysine deacetylase activity (molecular function, GO:0033558)
- hdac3: enables, ISS

protein lysine delactylase activity (molecular function, GO:0160216)
- hdac3: enables, ISS

protein serine kinase activity (molecular function, GO:0106310)
- dstyk: enables, ISS

protein serine/threonine phosphatase activity (molecular function, GO:0004722)
- dusp29: enables, ISS

protein tyrosine kinase activity (molecular function, GO:0004713)
- dstyk: enables, ISS

protein tyrosine phosphatase activity (molecular function, GO:0004725)
- dusp29: enables, ISS

protein tyrosine/serine/threonine phosphatase activity (molecular function, GO:0008138)
- dusp29: enables, ISS

proton channel activity (molecular function, GO:0015252)
- mt-atp6: enables, ISS

sequence-specific DNA binding (molecular function, GO:0043565)
- Q4SM19: enables, ISS

superoxide-generating NAD(P)H oxidase activity (molecular function, GO:0016175)
- Q4SEQ8 (NADPH oxidase 2): enables, ISS

transcription corepressor activity (molecular function, GO:0003714)
- hdac3: enables, ISS
- H3CXN6 (Histone deacetylase 3): enables, ISS
